Organism: Homo sapiens
Source: miEAA, miRTarBase mature

microRNAs (22):
hsa-miR-4758-5p hsa-miR-4745-5p hsa-miR-25-5p hsa-miR-4481 hsa-miR-3174 hsa-miR-620 hsa-miR-383-3p hsa-miR-6499-5p hsa-miR-4683 hsa-miR-24-3p hsa-miR-596 hsa-miR-4650-5p hsa-miR-6499-3p hsa-miR-7977 hsa-miR-1972 hsa-miR-3178 hsa-miR-17-3p hsa-miR-124-3p hsa-miR-1270 hsa-miR-4284 hsa-miR-3123 hsa-miR-1238-5p

microRNA set: MALL
